Gene list: PMC2742312-1479-7364-3-3-221-S3.PDF-259-DDIT3 DDIT3
Species: Homo sapiens
Database: Enrichr library Rummagene transcription factors
Study: PMC2742312
Set type: gene sets mined from supplementary tables of open-access papers
Resource: https://rummagene.com/

Genes (14):
- PIP4K2C (phosphatidylinositol-5-phosphate 4-kinase type 2 gamma)
- CTDSP2 (CTD small phosphatase 2)
- TSFM (Ts translation elongation factor, mitochondrial)
- CYP27B1 (cytochrome P450 family 27 subfamily B member 1)
- DDIT3 (DNA damage inducible transcript 3)
- AGAP2 (ArfGAP with GTPase domain, ankyrin repeat and PH domain 2)
- KIF5A (kinesin family member 5A)
- DCTN2 (dynactin subunit 2)
- OS9 (OS9 endoplasmic reticulum lectin)
- MARCHF9 (membrane associated ring-CH-type finger 9)
- CDK4 (cyclin dependent kinase 4)
- METTL1 (methyltransferase 1, tRNA methylguanosine)
- DTX3 (deltex E3 ubiquitin ligase 3)
- ARHGEF25 (Rho guanine nucleotide exchange factor 25)
